Organism: Sus scrofa
Source: Gene Ontology annotations
Aspect: cellular component
Evidence codes: IEA electronic annotation

Genes annotated directly: part of, IEA (4):
HTR2A, HTR2C, HTR2B, HTR1B

GO term: G protein-coupled serotonin receptor complex
A protein complex that is capable of G protein-coupled serotonin receptor activity.
Identifier: GO:0098666
Synonyms: G-protein coupled serotonin receptor complex
Parent terms: is a signaling receptor complex
